# uterine corpus sarcoma

Organism: Mus musculus
Source: Alliance of Genome Resources disease annotations
Evidence codes: IEA electronic annotation

An uterine corpus cancer that is located in the muscles of the uterus or located in other tissues that support the uterus.

Associated genes (2):
- Tesl1 (testin LIM domain protein like 1): implicated via orthology, IEA based on TES (Hsa)
- Tes (testin LIM domain protein): implicated via orthology, IEA based on TES (Hsa)

Identifier: DOID:5165
Synonyms: sarcoma of corpus uteri; sarcoma of uterus; uterine sarcoma
Parent terms: is a sarcoma; is a uterine corpus cancer
